# positive regulation of lipoprotein metabolic process

Organism: Mus musculus
Source: Gene Ontology annotations
Aspect: biological process
Evidence codes: ISO sequence orthology

Any process that activates or increases the frequency, rate or extent of the chemical reactions and pathways involving lipoproteins, any conjugated, water-soluble protein in which the nonprotein group consists of a lipid or lipids.

Genes annotated directly (1):
- Pemt (phosphatidylethanolamine N-methyltransferase): involved in, ISO

Further genes annotated to more specific terms (4):
Pik3c3 Rab3gap1 Rab3gap2 Svip

Identifier: GO:0050747
Synonyms: positive regulation of lipoprotein metabolism; up regulation of lipoprotein metabolic process; up-regulation of lipoprotein metabolic process; upregulation of lipoprotein metabolic process
Parent terms: is a positive regulation of biosynthetic process; is a regulation of lipoprotein metabolic process; is a positive regulation of protein metabolic process
Regulates: positively regulates lipoprotein metabolic process
Child terms with annotated genes: positive regulation of protein lipidation (4)
